Organism: Rattus norvegicus
Source: Rat Genome Database disease ontology annotations
Evidence codes: IDA direct assay

Genes annotated directly (1):
- Nos3 (nitric oxide synthase 3): treatment, IDA PMID:29064425

Further genes annotated to more specific terms (3):
- Ptger4 (prostaglandin E receptor 4)
- Casp9 (caspase 9)
- Ptger3 (prostaglandin E receptor 3)

Disease: Drug-Induced Enteropathy
Injury of the small intestine caused by any of a variety of drugs involving lesions that may contribute to ulceration.
Identifier: DOID:9009107
Synonyms: Medication-Induced Enteropathy
Parent terms: is a intestinal disease; is a Drug-Related Side Effects and Adverse Reactions
Child terms with annotated genes: NSAID-Enteropathy (3)
